Gene set: MP_ABNORMAL_URINE_AMINO_ACID_LEVEL
Species: Mus musculus
Database: MSigDB 2026.2.Mm, Mammalian Phenotype Ontology
Description: any anomaly in the amount in the urine of a carboxylic acid containing one or more amino groups (-NH2) and a carboxyl (-COOH) group
Exact source: MP:0011468

Members (56):
- Slc16a10 (solute carrier family 16 (monocarboxylic acid transporters), member 10)
- Slc14a1 (solute carrier family 14 (urea transporter), member 1)
- Aprt (adenine phosphoribosyl transferase)
- Fah (fumarylacetoacetate hydrolase)
- Sprr1b (small proline-rich protein 1B)
- Agtr1a (angiotensin II receptor, type 1a)
- Dbt (dihydrolipoamide branched chain transacylase E2)
- Slc7a9 (solute carrier family 7 (cationic amino acid transporter, y+ system), member 9)
- Kcnj10 (potassium inwardly-rectifying channel, subfamily J, member 10)
- Aga (aspartylglucosaminidase)
- Slc6a19 (solute carrier family 6 (neurotransmitter transporter), member 19)
- Mettl16 (methyltransferase 16, N6-methyladenosine)
- Whamm (WAS protein homolog associated with actin, golgi membranes and microtubules)
- Slc3a1 (solute carrier family 3, member 1)
- Akr1b1 (aldo-keto reductase family 1 member B)
- Adcy6 (adenylate cyclase 6)
- Hras (Hras proto-oncogene, GTPase)
- Slc5a2 (solute carrier family 5 (sodium/glucose cotransporter), member 2)
- Sctr (secretin receptor)
- Myh1 (myosin, heavy polypeptide 1, skeletal muscle, adult)
- Slc6a18 (solute carrier family 6 (neurotransmitter transporter), member 18)
- Irx1 (Iroquois homeobox 1)
- Hsd17b11 (hydroxysteroid (17-beta) dehydrogenase 11)
- Gpr4 (G protein-coupled receptor 4)
- Slc7a7 (solute carrier family 7 (cationic amino acid transporter, y+ system), member 7)
- Ggt1 (gamma-glutamyltransferase 1)
- Slc22a5 (solute carrier family 22 (organic cation transporter), member 5)
- Clcn5 (chloride channel, voltage-sensitive 5)
- Phex (phosphate regulating endopeptidase homolog, X-linked)
- Slc5a5 (solute carrier family 5 (sodium iodide symporter), member 5)
- Grn (granulin)
- Ppp3ca (protein phosphatase 3, catalytic subunit, alpha isoform)
- Mocs1 (molybdenum cofactor synthesis 1)
- Bcat2 (branched chain aminotransferase 2, mitochondrial)
- Cltrn (collectrin, amino acid transport regulator)
- Aldh4a1 (aldehyde dehydrogenase 4 family, member A1)
- Slc23a1 (solute carrier family 23 (nucleobase transporters), member 1)
- Cth (cystathionine gamma lyase)
- Nfe2l2 (nuclear factor, erythroid derived 2, like 2)
- Cybb (cytochrome b-245, beta polypeptide)
- Prodh2 (proline dehydrogenase (oxidase) 2)
- Efna4 (ephrin A4)
- Hsd11b2 (hydroxysteroid 11-beta dehydrogenase 2)
- Upk2 (uroplakin 2)
- Gatm (glycine amidinotransferase (L-arginine:glycine amidinotransferase))
- Stub1 (STIP1 homology and U-Box containing protein 1)
- Akr1a1 (aldo-keto reductase family 1, member A1)
- Hnf1a (HNF1 homeobox A)
- Mocs2 (molybdenum cofactor synthesis 2)
- Hal (histidine ammonia lyase)
- Gamt (guanidinoacetate methyltransferase)
- Umod (uromodulin)
- Aldh5a1 (aldhehyde dehydrogenase family 5, subfamily A1)
- Scube3 (signal peptide, CUB domain, EGF-like 3)
- Gldc (glycine decarboxylase)
- Slc12a1 (solute carrier family 12, member 1)
